Burkholderia mallei NCTC 10247: curated Gene Ontology annotations
Source: UniProt-GOA
Evidence codes: ISS sequence or structural similarity

L-tryptophan catabolic process (biological process, GO:0006569)
- kynB (Kynurenine formamidase): involved in, ISS
- kynA (Tryptophan 2,3-dioxygenase): involved in, ISS

L-tryptophan 2,3-dioxygenase activity (molecular function, GO:0004833)
- kynA: enables, ISS

arylformamidase activity (molecular function, GO:0004061)
- kynB: enables, ISS

heme binding (molecular function, GO:0020037)
- kynA: enables, ISS

protein homodimerization activity (molecular function, GO:0042803)
- hemF (Oxygen-dependent coproporphyrinogen-III oxidase): enables, ISS

transaldolase activity (molecular function, GO:0004801)
- tal (Transaldolase): enables, ISS
